# Porphyria Cutanea Tarda

Organism: Homo sapiens
Source: Harmonizome dataset CTD Gene-Disease Associations
Set type: disease
Association: gene-disease associations by manual literature curation
Measurement: association by literature curation

An acute porphyria characterized by painful, blistering skin lesions that develop on sun-exposed skin. (Human Disease Ontology, DOID_3132)

Genes (474):
HFE CYP1A2 CPOX UROD HMOX1 IGFBP3 IL6 MKI67 MDM2 POR LHB MMP3 CDKN1A TGFB1 CXCL1 HSPA8 KLF2 BCL2 ABCC3 JUN VCAM1 BCL2L1 TP53 NOS2 ABCB1
EGR1 IFNG EPHX1 DDIT3 CASP8 CCL2 F2 CASP3 IL18 GADD45A BAD CCND1 NR3C1 STAT1 S100A8 TNF CAT CCNG1 GSTM1 ABCG2 HSPB1 PCNA CXCL10 CYP2E1 SOCS3
GSTA2 FOS PPARG BDNF ABCC1 BTG1 MT1A GSK3B MAPK8 HSPE1 TSC22D1 TNFRSF1A SRC CTSL FSHB CDKN1B TNFSF9 S100A9 MAPKAPK2 PTEN MYC BAX MFGE8 ALAS2 CALR
BNIP3 GPX2 CYP1A1 THBS1 ODC1 TNFSF10 CYP3A4 MAPK9 PRL NQO1 NR1I3 F3 CXCR4 E2F1 ERBB2 LCN2 MAPK14 GSTM3 IL1B UGT1A1 NOS3 EGFR CD151 IGF1R MARCKS
HSP90AA1 NFATC3 VEGFA VLDLR UNG FCGR2A CYP1B1 SOD2 ENC1 LEP TIMP1 COMT CITED2 NRP1 UGT2B17 IDI1 IL10 GSTP1 AKT1 USP18 NR1I2 COL1A1 ALAD ICAM1 ABCC2
RB1 SLC3A2 FASLG SRM CEBPB SERPINE1 ALDH1A1 DUSP1 GLUL FAS RAD51 IL23A IL1A HSPA1A GSTA1 HSPA1L RELA APOB PF4 ATF5 IGF1 CYP3A5 CFLAR CCN1 DNMT1
IRS1 ANPEP CCND3 EGR3 CYP2B6 TXNRD1 GFI1 TGFB2 ITGA5 CDK2 STAT5A FN1 AHR MMP2 IL4 PRTN3 CD74 NEDD9 FAM20C IGFBP1 SP1 BCL6 ASS1 GPX1 UGT1A6
RAD50 C3 CCL5 CD14 TAT DDIT4 SLC22A7 IGFBP4 NFKB1 CTNNB1 GATA3 CXCL12 KLF13 CP CASP1 SPP1 CSF1 PTP4A1 LTF CD3D DNAJA1 TANK DHCR24 CYP7B1 CASP9
SLC22A5 MTOR CDC25B LTBR PDE4B AKR7A3 EVI2A XRCC6 CDC6 SET OCLN CDKN2D HDAC4 CXCL8 NR2F6 ST13 CD36 CD4 PTGS2 SULT1A1 PON1 AURKA CYCS CDH2 GOT1
APOE CDKN1C GJA1 PRLR VIM GCLC ALB STAT5B STOM CTH OAT STAT3 RBPMS FDFT1 NAT2 BSG PDK4 IL2 NFKBIA TJP1 G6PC1 SPARC EDN1 SPON2 MAPK3
PIK3R1 CASP2 LPL CDH1 MDK MAPK1 RGS2 PLA2G4A PPARA PSMA1 TOB1 CYP17A1 PCSK9 ID3 XPC CALB1 MYH10 DFFA BAG1 HNF1A EPB41L2 GCLM HMGCR PLTP INSIG2
CSNK2A1 LCK ANGPTL4 ADH1A IL15RA CSF2 ATF3 NOL3 GSR IFNGR1 AFP S1PR1 RUNX1 COL3A1 SLC49A4 ACOT1 SLPI GPX3 ACACB ME1 LYN HSP90B1 MAOA VDR EIF4EBP1
ESR1 BIK SNCA CD27 NRG4 XBP1 WNT4 C1QB CD5 CTSB CABYR MGMT MAPT ATF4 PPP3CA ACTB ID2 CYP19A1 PROS1 ALOX5AP ATM NFKBIZ GPT MBD3 CAV1
IGFBP6 TF BMP7 ADA CD3E TIMP2 VWF LITAF PROC TKT DGAT2 CYP7A1 RELB GAL NME1 SULT1D1P CD83 EMP1 HERPUD1 XRCC1 NTF3 ABCC4 UGDH CAPN2 GJB2
CD37 ABCG1 FMOD NFE2L2 LIMK1 HSPA2 DKK1 PPP1R1B HSPA5 THBD SOCS2 RXRA KDR HSPD1 CALM1 SESN2 BIRC3 GJB1 DNMT3A SATB1 GUSB MMP12 GSTM2 DCN DNAJB4
SLC7A5 GSTA3 GSTT1 FABP3 FCGRT SMTN TIE1 TRIM28 CD70 DAD1 TNC ANXA3 HSF1 TGFB3 ESR2 HIF1A H2AX EHHADH FADS2 SLBP PPP1R2 CYP3A7 SMAD2 ENPP2 TLR4
SERPINB8 ADCY6 FOXO1 KISS1 FAM107A ATF2 FGF2 PDGFRA TRAF3 CXCR6 TFRC B2M FLOT1 TP53BP2 SLC10A1 UBE2C NAMPT HNRNPAB CYP39A1 DLL1 FDPS MPO XIAP SLC40A1 FOXP3
CD53 ZFP36 EEF2 INSR IL4R TFDP2 RHOB DNAJB1 MBP FMO1 INHBA GAS7 CD52 PKP2 MTHFD1L ELOVL3 AGT CASP12 PDIA3 CSF2RB ELOVL2 FASN SIAH2 CD48 MAP4
TCF3 CDH17 BMP4 FGFR2 SULT2A1 CYP2C8 FOXO3 INMT ADCY7 IRF1 CTTN EGR2 CDC34 PARP1 KLF6 GADD45G IL16 PRNP PDGFA ACTA2 SP3 SDS TFAP2A GZMA

Link: http://ctdbase.org/detail.go?type=disease&acc=MESH:D017119
